# GOCC_CILIARY_BASAL_BODY

Organism: Mus musculus
Source: MSigDB 2026.2.Mm, GO cellular component

ciliary basal body

Members (348):
1700012B09Rik 2700049A03Rik Abcc3 Abraxas2 Acaa2 Acly Adcy9 Adh1 Adrb2 Agbl2 Agbl4 Agtpbp1 Ahi1 Akap9 Akt1 Akt3 Alms1 Alpk1 Arhgap35 Arl13b Arl2 Arl2bp Arl3 Armc9 Atf3
Atp2b4 Atxn10 Aurka Axdnd1 B9d1 B9d2 Bag3 Bbip1 Bbof1 Bbs1 Bbs2 Bbs4 Bbs5 Bbs7 Bbs9 Bcl3 Bloc1s6 Braf Bub1b C2cd3 Cadps2 Camsap1 Camsap2 Camsap3 Cby1
Cc2d1a Ccdc113 Ccdc13 Ccdc14 Ccdc146 Ccdc170 Ccdc178 Ccdc50 Ccdc57 Ccdc61 Ccdc65 Ccdc66 Ccdc81 Ccdc88a Ccdc96 Ccsap Cdc14a Cdc45 Cdk10 Cdk2 Cdk5rap2 Cdkl5 Cdkn1b Cenpf Cep128
Cep131 Cep152 Cep162 Cep170 Cep19 Cep192 Cep20 Cep250 Cep290 Cep350 Cep41 Cep43 Cep44 Cep63 Cep68 Cep72 Cep78 Cep89 Cetn2 Cetn3 Cetn4 Cfap100 Cfap126 Cfap144 Cfap157
Cfap20 Cfap206 Cfap298 Cfap410 Cfap70 Cfap90 Chrm2 Chrna3 Cibar1 Cibar2 Cilk1 Cimap3 Cimip2a Cip2a Ckap2 Ckap5 Cntrl Cntrob Cpap Cplane2 Creb1 Crocc Csnk1a1 Cspp1 Ctnnb1
Ctnnd1 Cyld Cys1 Daam1 Daw1 Dctn1 Dctn2 Dis3l Disc1 Dlg5 Dnaaf2 Dync2i1 Dync2i2 Dync2li1 Dzip1 Dzip1l Efhc2 Egfr Enkd1 Entr1 Epb41l3 Erc1 Evc Exoc7 Ezr
Fam161a Fam184a Fank1 Fbf1 Fbxw8 Ffar4 Fzd6 Gabarapl1 Gas2l2 Gas8 Gle1 Gli1 Gli2 Gnai1 Gnai2 Gnai3 Guca1b Haus3 Haus7 Hdac6 Hipk1 Hras Ift122 Ift140 Ift172
Ift20 Ift43 Ift52 Ift56 Ift57 Ift70b Ift74 Ift80 Ift81 Ift88 Intu Ipmk Iqcb1 Iqcd Irs1 Jade1 Katnip Kif11 Kif17 Kif20b Kif2a Kif7 Kifap3 Kmt5b Kncn
Lca5 Lrrc45 Lrrk2 Luzp1 Mak Map2k1 Map4 Mapk1 Mapk15 Mapk3 Mapkapk2 Mapre1 Marchf7 Mark4 Mdm1 Mical1 Mkks Mks1 Mlf1 Mme Mns1 Mphosph9 Myof Naa11 Naa12
Ncapd2 Ncbp2 Nedd1 Nedd9 Nek2 Nek4 Nfe2l2 Nin Nme3 Nme7 Nphp4 Nup85 Ocrl Odad3 Odf2 Odf2l Ofd1 Pcm1 Pcnt Pdia6 Pdzd7 Pik3r4 Pkd2 Pkhd1 Poc1a
Poc1b Pogz Pola2 Ppp4r4 Pqbp1 Prkaa1 Prkaa2 Prkca Prkcz Prkd3 Prpf6 Psen2 Psmb4 Psmc4 Psme3 Ptk2 Ptpn23 Rab11fip3 Rab11fip5 Rab23 Rab28 Rab6a Rab6b Rab8a Rabep2
Rabl2 Rabl6 Rilp Rilpl1 Rilpl2 Rp2 Rpap3 Rpgr Rpgrip1l Rrm1 Rttn Ruvbl1 Ruvbl2 S100b Saxo1 Saxo2 Sclt1 Sdccag8 Sema4d Ska1 Slain2 Slc1a5 Smad3 Smad4 Smad6
Smad7 Smg6 Sntb2 Spaca9 Spag5 Spata7 Spice1 Ssna1 Ssx2ip Stil Sting1 Tacc3 Tapt1 Tbc1d30 Tbc1d31 Tbc1d7 Tcea2 Tchp Tek Tex12 Togaram1 Topors Traf3ip1 Tsc1 Ttbk2
Ttc8 Ttll1 Ttll11 Ttll13 Ttll2 Ttll4 Ttll5 Ttll6 Ttll7 Ttll9 Tubg1 Tubgcp2 Tubgcp5 Tulp3 Ush1g Ush2a Utrn Vcp Wdr11 Wdr35 Wdr90 Whrn Wrap73

Exact source: GO:0036064
